# miR-24-3p

Organism: Mus musculus
Source: TargetScan Mouse
Method: predicted from conserved seed matches in 3' UTRs; 8mer sites are usually the strongest, then 7mer-m8 and 7mer-A1

Predicted targets whose best site is 7mer-1a (123):
2200002D01Rik, 4632415L05Rik, Adamts6, Add3, Adora2a, Agap3, Ago4, Agpat3, Aif1, Arhgap19, Arhgap44, Arid2, Axl, Btaf1, Calcoco1, Caln1, Castor2, Cd164, Cdk17, Celf2, Cep120, Clcn3, Cop1, Cry2, Csnk1g1,
Dcp2, Dcun1d5, Ddi2, Dll1, Dnajb14, Dpp10, Dtna, Ebf3, Elac1, Ell, Eml4, Erc2, Eya4, Faf1, Fyb2, Gad1, Gad1-ps, Gpat4, Gucd1, Gucy1a1, Hk1, Hmbox1, Igf2bp1, Il1r1, Immt,
Itga3, Kat6a, Kat6b, Kcnj3, Kif2a, Kpna4, Lhfpl2, Limd2, Lmtk2, Ly75, Lyrm1, Map3k12, Mb21d2, Med13, Mef2a, Mex3a, Ncoa1, Net1, Nfe2, Nfib, Nlk, Npat, Pcdh17, Pde1a, Pde3a,
Pdgfrb, Peds1, Pggt1b, Pgm3, Phlpp2, Pigk, Pigv, Pkdcc, Plag1, Plekha8, Pnpla8, Prdm1, Purb, Rab11fip1, Rab4b, Rala, Rbm27, Reep1, Reep2, Rer1, Ror1, Rsbn1l, Rsc1a1, Sass6, Scn3a,
Sdad1, Sec11a, Sema5a, Sema6a, Sh3pxd2a, Skida1, Slc41a1, Snap91, Srl, Tcerg1, Tent5a, Tent5c, Tgfb2, Tnks, Tomm70a, Trim71, Trp53inp1, Tsc22d2, Txndc12, Ubfd1, Wapl, Wtap, Zcchc14

Predicted targets whose best site is 7mer-m8 (199):
Cnot6 Adcy9 Ap1m2 Il10rb Gtf2e1 1110002E22Rik Vgll3 Cdv3 Pex19 Nptxr Atp6v0a2 Sh2d2a Tcf7 Nell2 Trpm6 Prss8 Rab8a S100a11 Yod1 Arhgap32 Fscn1 Angel1 Calcr Nek4 Atxn1l
Grik3 Ap1g1 Cachd1 Neurod2 Hdgfl3 Insig1 Zxdb Eif6 Lgi1 Rad51d Sh3rf1 Nme1-nme2 Kdf1 Med8 Gigyf1 Ogt Scrt2 Spsb1 Fbxo38 Vsir Polr3d Sema4b Dcbld2 Adamts3 Col26a1
Fgfr3 Syp Gpx3 Ppargc1b Dedd Als2 Agbl3 Inpp5b Mdga1 Ptpn9 Klhl15 Mapk9 Foxn1 Gal3st3 Tmem59l Sesn1 Pigs Ccl22 Hrh1 Lamb3 Stx5a Gpr174 Lmbr1 Dyrk2 Rbm41
Chi3l1 Mmp16 Spsb2 Palm Meis2 Pcyt1a Bbc3 Nhlh1 Larp1 Dhx33 Atp2b1 Rasa1 Gabbr2 Trpc4ap Nme2 Tenm1 Fam168a Npcd Furin Smagp Ildr2 Arel1 Rnf11 Pklr Sting1
Apoa5 Itpripl1 Rab5b Slc34a2 Tor2a Acbd4 Camk2b Efna3 C1ql2 Acan Ttc9c Klf6 Mtmr14 Zswim7 Plk3 Sp1 Hic2 Gpat3 Entpd7 Rasl10b Cbx6 Per2 Otud5 Dnal4 Myorg
Tm4sf5 Kpna3 Taf5 Dll4 Agps Acsl6 Entpd6 Pea15a Amfr Bmpr1b Kcnk2 Foxa1 Ets1 Sema4a Snn Sbk1 Epha8 Sp6 Sfxn5 Slc12a6 Rab5c Rrp12 Anapc15 Pogz Dennd4b
Sirt2 Podnl1 Lrfn2 Mogat2 Selenbp1 Fkbp15 Cutal Wiz Stradb Mark4 Slco2b1 Mapkbp1 Lalba Vav1 Cfap77 Zer1 Pcif1 Rprd2 Rhbdl1 Krt71 Slc19a2 Per1 Spats2l Atxn7l3 Bmf
Matr3 Csk Rims3 Adcyap1r1 Rarg Frem2 Tgfbi Plekhm2 Ptms Plod2 Eda Add2 Vti1a Ppp2r2d Ptger4 Cux1 Atp1b2 Dusp8 Cntfr Rnf24 Rap2c Ndor1 Neurod1 Ppm1g

Predicted targets whose best site is 8mer (339):
2810459M11Rik, 9930012K11Rik, A730020M07Rik, Aak1, Aars1, Aars2, Abcb9, Ace3, Acvr1b, Adam12, Adcy1, Add1, Adig, Adm, Adrb2, Agpat1, Agtrap, Amotl2, Anapc16, Anapc5, Ankrd52, Apba1, Apob, Appl2, Arid5a,
Arid5b, Ark2c, Arl3, Asb4, Ash2l, Atad2b, Atg4a, Atp13a2, Atp5mj, Atpsckmt, Avl9, B3galt5, B3gnt5, Bcl2l11, Bcl2l2, Bdh1, Bhlhe22, Brms1, Bsn, Btn1a1, C1qtnf1, C1qtnf6, Cacna1e, Ccdc85c, Cct3,
Cdh7, Cdk16, Cdkn1b, Cdx2, Cep95, Cers3, Chd5, Chic1, Chmp7, Cited4, Clcn6, Clmp, Cmtm4, Col19a1, Crebl2, Ctif, Ctnnbip1, Cyb561d1, Cyren, D930048N14Rik, Dagla, Dgki, Dgkk, Dhfr, Dlc1,
Dlgap4, Dnajb12, Dnmt3a, Dusp16, Ebf2, Edar, Efcab14, Efna2, Elavl1, Epm2a, Exoc3l2, Exoc5, Fam161a, Fam163b, Fam78b, Fbln5, Fbxl19, Fcgbp, Fcgbpl1, Fgfr1op2, Fkbp8, Fmnl3, Foxred2, Fut4, Fut9,
Fzd5, G6pdx, Gabra4, Galnt10, Gba2, Gbx2, Gdap2, Gfer, Gfpt1, Gga1, Glg1, Gm12689, Gm20499, Gm49322, Gm57857, Gm7367, Gpc4, Gpkow, Gria3, Grip1, H2ax, Hao1, Heg1, Hnf1b, Hs6st2,
Hspb7, Htra3, Iffo2, Igfbp5, Ing5, Iqgap1, Itk, Itprid2, Kcna2, Kcnip1, Kcnip2, Kcnk12, Kcnk3, Kctd21, Khk, Kif21b, Klf8, Klhl1, Klhl3, Kmt5c, Krtap2-22, Lgalsl, Lhpp, Limk2, Lin52,
Lmbr1l, Lnpk, Lox, Lpl, Lrrc58, Lsm10, Lyl1, Mafg, Magi1, Maml1, Mapk14, Mapk7, Marchf3, Marcksl1, Mbd6, Mboat7, Mecp2, Med25, Mfsd12, Mia3, Mical2, Midn, Mims2, Mix23, Mlec,
Mmp14, Mnt, Mocs1, Mpdu1, Mpi, Mrc2, Mrtfb, Mxi1, Naif1, Nav2, Ndst1, Nefm, Nfxl1, Nherf1, Nkain2, Nmnat1, Nos1, Nova2, Npsr1, Nr6a1, Nrg1, Nrp2, Nsd2, Ntn3, Ntrk2,
Nup210, P2ry10b, Pak4, Pcbp2, Pclo, Pdgfra, Phb2, Phospho2, Pim1, Pim2, Pla2g4e, Plcd4, Plch1, Plcl2, Plppr2, Plppr4, Polr2c, Ppil6, Ppp1r12c, Ppp1r13l, Ppp1r16b, Ppp1r36dn, Prkca, Prkcb, Prkrip1,
Prpf19, Prph2, Psca, Pskh1, Psma6, Ptdss2, Pth1r, Ptpdc1, Ptprd, Ptprf, Pura, Rab3il1, Ranbp10, Rap1a, Rap1b, Rasgrf2, Rassf6, Rc3h1, Rc3h2, Rims4, Rnf138, Rnf2, Rnf41, Robo4, Rpl19,
Rspo3, Rubcn, S1pr1, Sack1f, Samd11, Scml2, Scnn1b, Sdhaf2, Sema6b, Sh2b3, Shisal1, Siah3, Slc25a39, Slc25a44, Slc39a11, Slc5a10, Slc8a2, Smc3, Smu1, Sncaip, Snx13, Socs6, Spast, Spata25, Specc1,
Spg7, Sptlc2, Srcin1, Srgap1, Srgap2, Sri, Stag2, Stat2, Stc2, Stx17, Svip, Tanc2, Taok1, Tbc1d30, Tceal1, Tdp1, Tead3, Tex48, Timm13, Tmed8, Tmem121b, Tmem132b, Tmem161b, Tmem165, Tmem167b,
Tmem216, Tmem50b, Tmem9, Tmem92, Tmtc1, Tnfrsf19, Tns1, Top1, Tph1, Trim24, Trp53bp1, Tspan14, Ttbk1, Ttc17, Uba6, Ubald2, Ube2f, Ube2k, Ubr2, Ubr5, Ubtf, Ugcg, Usf3, Usp28, Vps33a,
Vstm4, Vxn, Wdr13, Wdr59, Wnt4, Wnt8b, Xirp1, Zap70, Zbtb20, Zbtb44, Zfp11, Zfp217, Zfp654, Zzef1
